# regulation of lactation

Organism: Mus musculus
Source: miEAA, miRPathDB GO Biological process mature

microRNAs (6):
mmu-miR-1936, mmu-miR-484, mmu-miR-490-3p, mmu-miR-34b-3p, mmu-miR-1905, mmu-miR-501-5p
